Organism: Homo sapiens
Source: Harmonizome dataset Sanger Dependency Map Cancer Cell Line Proteomics
Set type: cell line
Association: gene-cell line associations by differential expression of genes across cell lines
Measurement: protein expression by mass spectrometry

Higher abundance (99):
- OPA1 (OPA1 mitochondrial dynamin like GTPase)
- ZC3H11A (zinc finger CCCH-type containing 11A)
- NOC2L (NOC2 like nucleolar associated transcriptional repressor)
- MRPS9 (mitochondrial ribosomal protein S9)
- TSLIG2 (tRNA splicing ligase complex subunit 2)
- BDH1 (3-hydroxybutyrate dehydrogenase 1)
- ATAD1 (ATPase family AAA domain containing 1)
- PRPF3 (pre-mRNA processing factor 3)
- DDX31 (DEAD-box helicase 31)
- MPI (mannose phosphate isomerase)
- CYB5A (cytochrome b5 type A)
- SDHA (succinate dehydrogenase complex flavoprotein subunit A)
- SUPV3L1 (Suv3 like RNA helicase)
- SSR4 (signal sequence receptor subunit 4)
- CANX (calnexin)
- UBN1 (ubinuclein 1)
- UTP18 (UTP18 small subunit processome component)
- SSR3 (signal sequence receptor subunit 3)
- DDX21 (DExD-box helicase 21)
- MIR513A1 (microRNA 513a-1)
- TIMM17A (translocase of inner mitochondrial membrane 17A)
- RBM28 (RNA binding motif protein 28)
- CCDC171 (coiled-coil domain containing 171)
- PLA2G15 (phospholipase A2 group XV)
- GOLPH3L (golgi phosphoprotein 3 like)
- LSG1 (large 60S subunit nuclear export GTPase 1)
- FIGNL1 (fidgetin like 1)
- PDCD6 (programmed cell death 6)
- IMP4 (IMP U3 small nucleolar ribonucleoprotein 4)
- CEBPZ (CCAAT enhancer binding protein zeta)
- PCYT1A (phosphate cytidylyltransferase 1A, choline)
- WDR43 (WD repeat domain 43)
- MRPS7 (mitochondrial ribosomal protein S7)
- THOC6 (THO complex subunit 6)
- DPP10 (dipeptidyl peptidase like 10)
- PRPF4 (pre-mRNA splicing tri-snRNP complex factor PRPF4)
- CASP8 (caspase 8)
- DDX50 (DExD-box helicase 50)
- DDX47 (DEAD-box helicase 47)
- JAM3 (junctional adhesion molecule 3)
- RIF1 (replication timing regulatory factor 1)
- GTPBP4 (GTP binding protein 4)
- TOMM20 (translocase of outer mitochondrial membrane 20)
- HEATR1 (HEAT repeat containing 1)
- MRPS35 (mitochondrial ribosomal protein S35)
- TIMM21 (translocase of inner mitochondrial membrane 21)
- USP33 (ubiquitin specific peptidase 33)
- NOP58 (NOP58 ribonucleoprotein)
- PUM3 (pumilio RNA binding family member 3)
- THOC3 (THO complex subunit 3)
- SNRNP40 (small nuclear ribonucleoprotein U5 subunit 40)
- NOLC1 (nucleolar and coiled-body phosphoprotein 1)
- ESRRA (estrogen related receptor alpha)
- DARS2 (aspartyl-tRNA synthetase 2, mitochondrial)
- L2HGDH (L-2-hydroxyglutarate dehydrogenase)
- PAM16 (presequence translocase associated motor 16)
- PMPCA (peptidase, mitochondrial processing subunit alpha)
- LRPPRC (leucine rich pentatricopeptide repeat containing)
- KLHL7 (kelch like family member 7)
- EBNA1BP2 (EBNA1 binding protein 2)
- NOL11 (nucleolar protein 11)
- PREB (prolactin regulatory element binding)
- RSL1D1 (ribosomal L1 domain containing 1)
- TOMM22 (translocase of outer mitochondrial membrane 22)
- ERVK3-1 (endogenous retrovirus group K3 member 1)
- EMC6 (ER membrane protein complex subunit 6)
- WDR46 (WD repeat domain 46)
- CLPX (caseinolytic mitochondrial matrix peptidase chaperone subunit X)
- THOC2 (THO complex subunit 2)
- DHCR24 (24-dehydrocholesterol reductase)
- VDAC2 (voltage dependent anion channel 2)
- MRRF (mitochondrial ribosome recycling factor)
- CCSER2 (coiled-coil serine rich protein 2)
- NUDT8 (nudix hydrolase 8)
- FASTKD4 (FASTK mitochondrial RNA regulator 4)
- AP1S2 (adaptor related protein complex 1 subunit sigma 2)
- DNAJC19 (DnaJ heat shock protein family (Hsp40) member C19)
- DDX51 (DEAD-box helicase 51)
- SMU1 (SMU1 DNA replication regulator and spliceosomal factor)
- TEX10 (testis expressed 10)
- DDX18 (DEAD-box helicase 18)
- PDCD11 (programmed cell death 11)
- AHRR (aryl hydrocarbon receptor repressor)
- SEC62 (SEC62 preprotein translocation factor)
- MPHOSPH10 (M-phase phosphoprotein 10)
- TOMM40 (translocase of outer mitochondrial membrane 40)
- CDC27 (cell division cycle 27)
- NAT10 (N-acetyltransferase 10)
- DDX27 (DEAD-box helicase 27)
- NIP7 (nucleolar pre-rRNA processing protein NIP7)
- ZMYND11 (zinc finger MYND-type containing 11)
- FAF2 (Fas associated factor family member 2)
- TMX2 (thioredoxin related transmembrane protein 2)
- GIT1 (GIT ArfGAP 1)
- FBLL1 (fibrillarin like rRNA 2'-O-methyltransferase 1)
- SLIRP (SRA stem-loop interacting RNA binding protein)
- GFM1 (G elongation factor mitochondrial 1)
- IGF2BP2 (insulin like growth factor 2 mRNA binding protein 2)
- WDR5 (WD repeat domain 5)

Lower abundance (99):
- AASDHPPT (aminoadipate-semialdehyde dehydrogenase-phosphopantetheinyl transferase)
- ACAA2 (acetyl-CoA acyltransferase 2)
- AFF2 (ALF transcription elongation factor 2)
- AGAP3 (ArfGAP with GTPase domain, ankyrin repeat and PH domain 3)
- AP1M2 (adaptor related protein complex 1 subunit mu 2)
- AP3M2 (adaptor related protein complex 3 subunit mu 2)
- AP3S1 (adaptor related protein complex 3 subunit sigma 1)
- ATP6V1F (ATPase H+ transporting V1 subunit F)
- AVL9 (AVL9 cell migration associated)
- B4GALT7 (beta-1,4-galactosyltransferase 7)
- BCAP29 (B cell receptor associated protein 29)
- BTN2A1 (butyrophilin subfamily 2 member A1)
- CACTIN (cactin, spliceosome C complex subunit)
- CASP3 (caspase 3)
- CAVIN2 (caveolae associated protein 2)
- CC2D1A (coiled-coil and C2 domain containing 1A)
- CCDC90B (coiled-coil domain containing 90B)
- CCNT1 (cyclin T1)
- CD99L2 (CD99 molecule like 2)
- CDA (cytidine deaminase)
- CELSR1 (cadherin EGF LAG seven-pass G-type receptor 1)
- CIAPIN1 (cytokine induced apoptosis inhibitor 1)
- CLEC2B (C-type lectin domain family 2 member B)
- CLK3 (CDC like kinase 3)
- CLP1 (cleavage factor polyribonucleotide kinase subunit 1)
- CNN3 (calponin 3)
- CRYAB (crystallin alpha B)
- CSNK2A1 (casein kinase 2 alpha 1)
- DERA (deoxyribose-phosphate aldolase)
- DLGAP4 (DLG associated protein 4)
- DNAJB6 (DnaJ heat shock protein family (Hsp40) member B6)
- DST (dystonin)
- EIF1AD (eukaryotic translation initiation factor 1A domain containing)
- ETFA (electron transfer flavoprotein subunit alpha)
- FTH1 (ferritin heavy chain 1)
- GDAP2 (ganglioside induced differentiation associated protein 2)
- GGCX (gamma-glutamyl carboxylase)
- GINS1 (GINS complex subunit 1)
- GPKOW (G-patch domain and KOW motifs)
- HAUS4 (HAUS augmin like complex subunit 4)
- HELZ (helicase with zinc finger)
- HSPA13 (heat shock protein family A (Hsp70) member 13)
- IFT140 (intraflagellar transport 140)
- KIFC3 (kinesin family member C3)
- KIN (Kin17 DNA and RNA binding protein)
- LOC100653005
- LOC105376613 (uncharacterized LOC105376613)
- LRBA (LPS responsive beige-like anchor protein)
- LRP8 (LDL receptor related protein 8)
- LSM1 (LSM1 homolog, mRNA degradation associated)
- MAP2K1 (mitogen-activated protein kinase kinase 1)
- MCDR3 (macular dystrophy, retinal 3)
- MFSD1 (major facilitator superfamily domain containing 1)
- MMP27 (matrix metallopeptidase 27)
- MOCS1 (molybdenum cofactor synthesis 1)
- MOSPD2 (motile sperm domain containing 2)
- MTERF4 (mitochondrial transcription termination factor 4)
- MZT1 (mitotic spindle organizing protein 1)
- NFKB1 (nuclear factor kappa B subunit 1)
- OBSL1 (obscurin like cytoskeletal adaptor 1)
- OVCA2 (OVCA2 serine hydrolase domain containing)
- PFKFB2 (6-phosphofructo-2-kinase/fructose-2,6-biphosphatase 2)
- PHACTR4 (phosphatase and actin regulator 4)
- PHAX (phosphorylated adaptor for RNA export)
- PKLR (pyruvate kinase L/R)
- PNKP (polynucleotide kinase 3'-phosphatase)
- POLB (DNA polymerase beta)
- PPM1A (protein phosphatase, Mg2+/Mn2+ dependent 1A)
- PRRC1 (proline rich coiled-coil 1)
- PSMG4 (proteasome assembly chaperone 4)
- PTK2 (protein tyrosine kinase 2)
- RANBP9 (RAN binding protein 9)
- RRAGA (Ras related GTP binding A)
- RRN3 (RNA polymerase I transcription factor RRN3)
- SCCPDH (saccharopine dehydrogenase (putative))
- SEC23A (SEC23 homolog A, COPII component)
- SEC24D (SEC24 homolog D, COPII component)
- SH3GLB1 (SH3 domain containing GRB2 like, endophilin B1)
- SLC25A46 (solute carrier family 25 member 46)
- SLC38A1 (solute carrier family 38 member 1)
- SLC39A6 (solute carrier family 39 member 6)
- SNRNP27 (small nuclear ribonucleoprotein U4/U6.U5 subunit 27)
- SRGAP2 (SLIT-ROBO Rho GTPase activating protein 2)
- TAF9B (TATA-box binding protein associated factor 9b)
- TBC1D20 (TBC1 domain family member 20)
- TDRD3 (tudor domain containing 3)
- THYN1 (thymocyte nuclear protein 1)
- TMX4 (thioredoxin related transmembrane protein 4)
- TSNAX (translin associated factor X)
- TTYH2 (tweety family member 2)
- TXNL1 (thioredoxin like 1)
- UBA3 (ubiquitin like modifier activating enzyme 3)
- UBAC1 (UBA domain containing 1)
- UHRF2 (ubiquitin like with PHD and ring finger domains 2)
- VPS4A (vacuolar protein sorting 4 homolog A)
- VPS4B (vacuolar protein sorting 4 homolog B)
- WWC3 (WWC family member 3)
- YAP1 (Yes1 associated transcriptional regulator)
- YEATS2 (YEATS domain containing 2)

Set: KYSE-220
cell line derived from -666 (Catalogue of Somatic Mutations In Cancer)
Link: https://cellmodelpassports.sanger.ac.uk/passports/SIDM00551
